Crotalus horridus: curated Gene Ontology annotations
Source: UniProt-GOA
Evidence codes: EXP inferred from experiment; IDA direct assay; IKR key residues; IPI physical interaction; ISS sequence or structural similarity

bicellular tight junction (cellular component, GO:0005923)
- T1E6K6 (Alpha-actinin-1-like protein): located in, ISS

cell body (cellular component, GO:0044297)
- T1E7F6 (Actin, alpha skeletal muscle): located in, ISS (part of mesenchymal stem cell)
- T1E6Q0 (Actin, alpha 2, smooth muscle): located in, ISS (part of mesenchymal stem cell)

cell leading edge (cellular component, GO:0031252)
- T1E6K6: located in, ISS

cytoplasm (cellular component, GO:0005737)
- T1E691 (Histidine kinase/HSP90-like ATPase domain-containing protein): located in, ISS
- T1E7F6: located in, ISS (part of mesenchymal stem cell)
- T1DI35 (Eukaryotic translation initiation factor 4E): located in, ISS
- T1DKM9 (Eukaryotic translation initiation factor 2 subunit 1): located in, ISS
- T1E6Q0: located in, ISS (part of mesenchymal stem cell)

cytoskeleton (cellular component, GO:0005856)
- T1DMJ3 (Actin, cytoplasmic 2): located in, ISS
- T1DP26 (Actin, cytoplasmic 1): located in, ISS

cytosol (cellular component, GO:0005829)
- T1DLQ9 (Cryptochrome-1): located in, ISS (part of retinal cone cell)

dense body (cellular component, GO:0097433)
- T1DMJ3: located in, ISS
- T1DP26: located in, ISS
- T1E6K6: located in, ISS

extracellular region (cellular component, GO:0005576)
- P0DJN6 (Basic phospholipase A2 canebraxin B): located in, EXP PMID:15032748
- P81508 (Snaclec CHH-B subunit alpha): located in, IDA PMID:8823201
- P81509 (Snaclec CHH-B subunit beta): located in, IDA PMID:8823201

filopodium (cellular component, GO:0030175)
- T1E7F6: located in, ISS (part of mesenchymal stem cell)
- T1E6Q0: located in, ISS (part of mesenchymal stem cell)

focal adhesion (cellular component, GO:0005925)
- T1DMJ3: located in, ISS
- T1DP26: located in, ISS
- T1E6K6: located in, ISS

inner dense plaque of desmosome (cellular component, GO:0090637)
- T1E6K6: located in, ISS

lamellipodium (cellular component, GO:0030027)
- T1E7F6: located in, ISS (part of mesenchymal stem cell)
- T1E6Q0: located in, ISS (part of mesenchymal stem cell)
- T1E6K6: located in, ISS

lateral plasma membrane (cellular component, GO:0016328)
- T1E6K6: located in, ISS

nucleus (cellular component, GO:0005634)
- T1E691: located in, ISS

outer dense plaque of desmosome (cellular component, GO:0090636)
- T1E6K6: located in, ISS

perinuclear region of cytoplasm (cellular component, GO:0048471)
- T1DI35: located in, ISS

photoreceptor disc membrane (cellular component, GO:0097381)
- T1DLQ9: located in, ISS (part of retinal cone cell)

photoreceptor outer segment membrane (cellular component, GO:0042622)
- T1DLQ9: located in, ISS (part of retinal cone cell)

plasma membrane (cellular component, GO:0005886)
- T1DMJ3: located in, ISS
- T1DP26: located in, ISS

sarcolemma (cellular component, GO:0042383)
- T1E6K6: located in, ISS

smooth muscle dense body (cellular component, GO:0030486)
- T1E6K6: located in, ISS

stress fiber (cellular component, GO:0001725)
- T1E6K6: located in, ISS

terminal web (cellular component, GO:1990357)
- T1E6K6: located in, ISS

zonula adherens (cellular component, GO:0005915)
- T1E6K6: located in, ISS

mesenchyme migration (biological process, GO:0090131)
- T1E7F6: involved in, ISS
- T1E6Q0: involved in, ISS

positive regulation of gene expression (biological process, GO:0010628)
- T1E7F6: involved in, ISS (has input UniProtKB:E1C3A6)
- T1E6Q0: involved in, ISS (has input UniProtKB:E1C3A6)

protein sumoylation (biological process, GO:0016925)
- T1D8G5 (Small ubiquitin-related modifier): involved in, ISS

response to antibiotic (biological process, GO:0046677)
- T1E691: involved in, ISS

response to cold (biological process, GO:0009409)
- T1E691: involved in, ISS
- T1DMS8 (Heat shock 70 kDa protein-like protein): involved in, ISS
- T1DBD3 (60 kDa heat shock protein, mitochondrial): involved in, ISS

response to growth hormone (biological process, GO:0060416)
- T1DLK1 (RAC-alpha serine/threonine-protein kinase): involved in, ISS

response to heat (biological process, GO:0009408)
- T1E691: involved in, ISS
- T1DMS8: involved in, ISS

response to insulin-like growth factor stimulus (biological process, GO:1990418)
- T1DLK1: involved in, ISS

sarcomere organization (biological process, GO:0045214)
- T1E6K6: involved in, ISS (occurs in skeletal muscle myoblast)

skeletal muscle fiber development (biological process, GO:0048741)
- T1E6K6: involved in, ISS (occurs in skeletal muscle myoblast)

skeletal muscle satellite cell migration (biological process, GO:1902766)
- T1E3S0 (Transforming protein RhoA): involved in, ISS
- T1E4H8 (Transforming protein RhoA): involved in, ISS
- T1D988 (Rho-related GTP-binding protein RhoC-like protein): involved in, ISS

venom-mediated suppression of platelet aggregation (biological process, GO:0044477)
- P81508: involved in, IDA PMID:8823201
- P81509: involved in, IDA PMID:8823201

wound healing, spreading of cells (biological process, GO:0044319)
- T1E3S0: involved in, ISS
- T1E4H8: involved in, ISS
- T1D988: involved in, ISS

DNA-binding transcription factor binding (molecular function, GO:0140297)
- T1DI35: enables, ISS

alpha-actinin binding (molecular function, GO:0051393)
- T1E6K6: enables, ISS

carbohydrate binding (molecular function, GO:0030246)
- P81508: NOT enables, IKR PMID:8823201
- P81509: NOT enables, IKR PMID:8823201

enzyme binding (molecular function, GO:0019899)
- T1DI35: enables, ISS

eukaryotic initiation factor 4G binding (molecular function, GO:0031370)
- T1DI35: enables, ISS

protein binding (molecular function, GO:0005515)
- P81508: enables, IPI with UniProtKB:P81509 PMID:8823201
- P81509: enables, IPI with UniProtKB:P81508 PMID:8823201

protein homodimerization activity (molecular function, GO:0042803)
- T1E6K6: enables, ISS

vinculin binding (molecular function, GO:0017166)
- T1E6K6: enables, ISS
